Organism: Homo sapiens
Source: ChEA3, GTEx co-expression library
Content: the 300 genes whose expression follows the factor's most closely across GTEx samples

Co-expressed genes (300):
PHOX2A, PNMT, TH, DBH, SLC18A1, TPBGL, CHRNA3, LINC00682, EPHA8, NPY, CYB561, KCNG4, PHOX2B, TLX2, TAFA3, RET, VWA5B2, FAM163A, CRYBA2, PENK, CHRNA7, MIR1224, RTL1, RFX6, CHGA,
SLC6A2, GCH1, UCN3, DIABLO, STRA6, NGB, CARTPT, SCG2, GRIK1, NPBWR2, TRPC7, NTRK1, MEG9, SLC38A11, INSM1, FAM222A, GNG8, GALR1, ARC, PTPRN, VGF, DRD2, DRGX, CBARP, KCNH6,
PHF21B, CHGB, RIMBP2, ARHGAP36, C2CD4A, RAB3B, KIF26A, ANO7, FNDC3A, P4HTM, IGF2-AS, LINC01264, RHBDD2, SCG5, TMEM198, ALK, PRLHR, SYT5, ENTPD6, CUTA, TMPRSS2, NSG1, CFC1, ARFIP2, PCSK1N,
COG7, DLK1, NPDC1, ARFGAP1, BEGAIN, HOXB13, TMEM179, DDC-AS1, SEZ6L2, KLK4, SLC45A3, DPH1, ARF1, PLPP5, FICD, FKBP2, JTB, KLKP1, NNAT, MIR200CHG, SYT7, BSCL2, CHRNA2, GNG4, AVPR1B,
LINC01930, RDH11, SNORD113-3, SEC11C, PTPRN2, SLC30A4, SGSM3, PLD3, TUSC3, UNC5D, NME3, ZFYVE27, CDK5R2, CHST8, GATA3-AS1, RPH3AL, ARFGEF3, PPP1R37, PICK1, NEDD4L, EMC10, BAIAP3, TMEM141, NEUROD4, SMPD3,
POMC, EDF1, C17orf107, KLK2, SGSM2, AMPD2, ZNF432, NPTX2, AP3D1, SPDEF, ACP3, MANEAL, NKX3-1, MEAF6, CHRNA5, SNORD114-28, CNPY2, NT5DC2, DDC, SEC61A1, SARAF, CHRNB4, SAMD11, POTEG, REPIN1,
TTC3, GPR3, NEFH, RAB6D, SHC2, NLRP1, ZFR2, POTEH, COL22A1, ZDBF2, INSRR, CDRT4, CELF3, TBX19, FBXL15, NELFCD, EME2, SLC44A3, SLC44A4, CSNK1D, PPP1R16A, ETV5, ZNF761, ATP6V1G1, PCP4L1,
FNDC9, RADX, ZNF189, PLEKHA6, FBXO16, PRAC1, SIX6, YIPF3, SLC44A3-AS1, TMIE, VWA7, ELAPOR1, ABHD10, LINC01926, LINC01297, SLC35D3, SSR4, NUDT14, TCTA, FFAR4, RABL6, ATP6V0E2-AS1, SLC37A1, GJD2, LRRC10B,
TRPV6, POTEM, ZSCAN1, HTATSF1, TMEM61, EYA1, MAGED1, FAAH, TMC4, RASD1, ABCC8, C1orf226, TMEM222, CREB3L4, ASIC4, KLK3, NOXA1, PTPRH, CTBP1, PRL, NAT9, TMEM208, KRT18, ECE2, ZNF667,
TPD52, FANCL, GSTO2, ZNF10, MIR7-3HG, BEX1, DPP7, IFT27, RTBDN, MSI1, NCAPD3, IGSF1, LINC01250, NAT16, CCR10, ZNF827, TMEM63C, YIPF2, TMEM129, FAM174B, GPR50-AS1, AP1B1, FOXA1, SEC16A, CFAP91,
LINC01494, ERVK3-1, REC8, COPG1, SPATA2L, TANC2, KSR2, PCSK1, DMRTC1B, LHX3, SPSB4, GMPPA, UBA5, CPNE4, IL17RC, CACNA1D, SLC39A7, HACD3, PGM3, C19orf81, CDK5RAP3, MAP6, TPM3P9, PGPEP1, ARL1,
MIR412, SPIRE2, NANS, MIR137HG, PTOV1, SSBP4, RING1, ATP13A2, RBKS, UNC79, ERLEC1, POU1F1, PEX5, WDR13, TCF25, TSPAN13, LINC01776, CIB1, GRM6, FOXO6, KRT8, SLC38A10, RUNDC1, GPR19, STEAP2

Transcription factor: FEV (FEV transcription factor, ETS family member)
